PMC4739772-elife-09594-supp11.xlsx-Gene Names Only up-down-Unnamed 3
Homo sapiens, Enrichr library Rummagene signatures

Study: PMC4739772
Set type: gene sets mined from supplementary tables of open-access papers
Resource: https://rummagene.com/

Labelled up (21):
ALOX15B, ALOXE3, CD40, CLEC2D, CYP2F1, CYP2F2P, CYP2J2, DNAH5, DRC5, HOGA1, HYCC1, MMP13, MT-ATP6, MT-CO1, MT-ND1, NRIP2, PIGR, PPP1R13B, SLC2A9, VN1R4, VNN1
